Notch receptor processing, ligand-dependent
Mus musculus, Gene Ontology annotations

The proteolytic cleavages to the Notch protein that occur as a result of ligand binding. Ligand binding at the cell surface exposes an otherwise inaccessible cleavage site in the extracellular portion of Notch, which when cleaved releases a membrane-tethered form of the Notch intracellular domain. Subsequent cleavage within the transmembrane domain then leads to the release of the soluble Notch intracellular domain (NICD).

Identifier: GO:0035333
Parent terms: is a membrane protein intracellular domain proteolysis; part of Notch signaling pathway; part of Notch receptor processing
Aspect: biological process
Evidence codes: ISO sequence orthology; ISS sequence or structural similarity

Genes annotated directly (1):
- Psen2 (presenilin 2): involved in, ISS; ISO
